Organism: Homo sapiens
Source: Enrichr library Rummagene kinases
Set type: gene sets mined from supplementary tables of open-access papers
Resource: https://rummagene.com/

Genes (37):
SF3B1 EMSY MET ERCC4 BRAF STK11 IRS2 GSK3B EGFR RNF43 PIK3CB CDKN2A CDH1 MYD88 FGF23 QKI SOCS1 MAPK1 FH LTK PDCD1 CYP17A1 GATA4 BAP1 CDKN2B
IDH1 FANCG KDR NOTCH2 CCND3 VHL RAD54L TNFAIP3 PPP2R2A MSH6 ASXL1 CSF1R

Set: PMC10134333-CAM4-12-8445-s001.docx-0-ALK ALK
Study: PMC10134333
